Organism: Bos taurus
Source: Gene Ontology annotations
Aspect: biological process
Evidence codes: IEA electronic annotation

Genes annotated directly: involved in, IEA (6):
APPL2, C3, F2RL1, NCKAP1L, RAB31, TREM2

GO term: positive regulation of phagocytosis, engulfment
Any process that activates or increases the frequency, rate or extent of the internalization of bacteria, immune complexes and other particulate matter or of an apoptotic cell by phagocytosis.
Identifier: GO:0060100
Parent terms: is a positive regulation of phagocytosis; is a regulation of phagocytosis, engulfment; is a positive regulation of membrane invagination
Regulates: positively regulates phagocytosis, engulfment
